microRNA: hsa-miR-212-5p
Species: Homo sapiens
Database: DIANA-TarBase v9

Targets supported by HITS-CLIP (264):
CHIC1, MAP1B, AP2A2, EPG5, HIF1A, ZNF711, ENSG00000273088, RAD54L2, ALPK3, AHDC1, PLXNB2, WNT5A, KMT2C, KRTCAP2, DYNC2H1, SPTLC1, ILK, ENSG00000288894, PCDH19, MOCS2, BTAF1, PCLO, MED12, ENSG00000258830, DDX51,
FYRD1, KCTD5, JUN, ZNF451, RETREG2, SIDT2, NMNAT3, LIPH, CHD8, EPB41L3, CDK12, ZBED1, USP34, CELF1, CASR, TMEM131, MGA, DPH2, FBXW8, VIRMA, MAT2A, FMC1-LUC7L2, PDE4D, CHST1, WNK1,
WNK2, ITPR1, AP3D1, ARPC3, TLN2, SEPTIN3, POGK, ASH1L, GPX4, FBXO34, KCTD16, DYNLL1, STMN3, KIAA1671, NOVA2, SVEP1, PDZRN3, SIK2, PPAN, RNF213, TMEM108, TRPC5, MYH9, PTPN13, PSMD10,
RABGAP1, ECRG4, BASP1, DOCK7, SUCO, ZBTB47, UBE2Q1, AP2M1, GAPVD1, BIVM-ERCC5, FZD3, HADHA, HNRNPD, SPRYD3, SRF, POLG, ZMIZ1, NCKAP5, IPO9, NSD1, ADGRL1, MMP16, GTF2A1, ADRA1B, XIAP,
EPS15, DST, CNTFR, RAI14, RAB9B, MAN1A1, CBX2, SPAST, PPAN-P2RY11, PLXNC1, SYT13, POU2F1, SLC8A3, SMOC1, COL1A1, DMD, HACD2, ERCC5, SND1, RBM33, GSN, PYGB, IFNGR1, NEFH, ALDH7A1,
VIM, SYP, MLEC, ATP6AP2, INPP4A, SETBP1, LUC7L2, SORCS3, FLNC, CAMLG, GHITM, TBC1D7, ERC2, MDK, LRRC59, PRKAG1, DMTF1, RGS4, DDR1, RGS17, PDS5B, GAPDH, PREP, GDA, OSBPL8,
STAU1, NPTX1, SLC6A1, ZFHX3, WBP2, RCOR3, ERC1, PRX, CAND2, GOLGA3, RNF11, H2AZ2, ATP5MG, KPNA1, ENSG00000288710, PFDN5, TTC27, TMF1, NBEA, PRKAR1B, RPL35A, ARFGAP3, SUSD4, MYO1D, SLITRK4,
MCM2, SHANK2, EIF5AL1, THBS1, SCAPER, LAMC2, SHOC2, IGF1R, KMT2D, PGAP4, WWC1, DNAJC6, CCDC93, ZHX2, EDN1, CELSR2, PRKRA, LMNB2, ADD3, ZNRF1, SUCLA2, PDCD4, STAG1, ARPP21, TSC2,
AKAP9, ALDH5A1, PRKCB, PRUNE2, MARK3, TMTC4, CCT6A, TRPS1, R3HDM2, KIAA1191, KHDRBS3, DHX40, PGS1, PHF6, CTSF, HSP90B1, NOTCH1, KLHL7, TTC17, UTP14A, ADGRL2, CBX1, FBXL17, KAT6B, IL1RAPL1,
PRRC2C, DIDO1, CDH1, THOC7, CCAR2, SGK1, SMARCC1, SMC3, FTSJ3, POGZ, ATP1B3, MAP1A, SMARCA2, TGFBR1, ANK3, ANKRD44, CDKL5, HBEGF, HOMER1, GLG1, BHLHE41, C16orf46, STARD13, SLC19A3, EPHA7,
PJA2, ZHX1-C8orf76, INTS2, SNCG, RASA1, ECH1, TMUB2, BCORL1, DNAJA4, RABEP1, HSDL1, TSLIG3A, NOLC1, WDR47

Targets supported by HITS-CLIP, PAR-CLIP (1):
- TLN1 (talin 1)

Targets supported by Luciferase Reporter Assay (1):
- SERPINA1 (serpin family A member 1)

Targets supported by PAR-CLIP (12):
MYH7B, KY, PPARGC1B, RTL10, CDC42BPG, YTHDF2, GRIA3, TGFB1, THSD7A, MYOCD, GLDN, HS2ST1
